# Congenital anomaly of the kidney

Organism: Homo sapiens
Source: Enrichr library DisGeNET
Set type: genes associated with a disease
Resource: https://www.disgenet.org

Genes (40):
- AHI1 (Abelson helper integration site 1)
- BBS10 (Bardet-Biedl syndrome 10)
- BBS2 (Bardet-Biedl syndrome 2)
- CEP290 (centrosomal protein 290)
- CFTR (CF transmembrane conductance regulator)
- CHD1L (chromodomain helicase DNA binding protein 1 like)
- CREBBP (CREB binding lysine acetyltransferase)
- DHODH (dihydroorotate dehydrogenase (quinone))
- DLK1 (delta like non-canonical Notch ligand 1)
- EP300 (EP300 lysine acetyltransferase)
- EYA1 (EYA transcriptional coactivator and phosphatase 1)
- FBN1 (fibrillin 1)
- FGFR2 (fibroblast growth factor receptor 2)
- FLCN (folliculin)
- FREM1 (FRAS1 related extracellular matrix 1)
- GREB1L (GREB1 like retinoic acid receptor coactivator)
- HNF1B (HNF1 homeobox B)
- KMT2B (lysine methyltransferase 2B)
- KMT2D (lysine methyltransferase 2D)
- LETM1 (leucine zipper and EF-hand containing transmembrane protein 1)
- LMX1B (LIM homeobox transcription factor 1 beta)
- LRP4 (LDL receptor related protein 4)
- MYL4 (myosin light chain 4)
- NELFA (negative elongation factor complex member A)
- NOTCH2 (notch receptor 2)
- NSD2 (nuclear receptor binding SET domain protein 2)
- PAX2 (paired box 2)
- PIGV (phosphatidylinositol glycan anchor biosynthesis class V)
- POR (cytochrome p450 oxidoreductase)
- QRSL1 (glutaminyl-tRNA amidotransferase subunit QRSL1)
- RAI1 (retinoic acid induced 1)
- RECQL4 (RecQ like helicase 4)
- RET (ret proto-oncogene)
- SHH (sonic hedgehog signaling molecule)
- SMARCAL1 (SNF2 related chromatin remodeling annealing helicase 1)
- SPECC1L (sperm antigen with calponin homology and coiled-coil domains 1 like)
- TALDO1 (transaldolase 1)
- TBC1D1 (TBC1 domain family member 1)
- TFAP2A (transcription factor AP-2 alpha)
- TRIM32 (tripartite motif containing 32)
